Organism: Caenorhabditis elegans
Source: WormBase phenotype annotations

Genes whose perturbation gives this phenotype (7):
- rip-1 (RFS-1 Interacting Partner): (allele) WBPaper00047110
- xpa-1 (XPA C-terminal domain-containing protein): (allele) WBPaper00031296
- lig-4 (DNA ligase IV): (allele) WB:WBVar00249779
- mrt-2 (Cell cycle checkpoint protein RAD1 homolog mrt-2): (allele) WBPaper00003886
- hus-1 (Checkpoint protein): (allele) WBPaper00005597
- mks-6 (C2 domain-containing protein): (allele) WBPaper00031296
- drh-3 (Helicase ATP-binding domain-containing protein): (RNAi) WBPaper00031021

Further genes annotated to more specific terms (16):
- helq-1 (Helicase POLQ-like)
- brc-1 (Breast cancer type 1 susceptibility protein homolog;RING-type E3 ubiquitin transferase BRCA1)
- akt-1 (Serine/threonine-protein kinase akt-1)
- fncm-1 (FANCM (Fanconi anemia complex component M) homolog)
- haps-1 (Essential protein Yae1 N-terminal domain-containing protein)
- ung-1 (Uracil-DNA glycosylase)
- spo-11 (DNA topoisomerase (ATP-hydrolyzing);Meiotic recombination protein spo-11)
- msh-5 (MutS protein homolog 5)
- exo-1 (Exonuclease 1)
- polq-1 (DNA polymerase theta)
- fnci-1 (FANCI helical domain-containing protein)
- jmjd-1.1 (JmjC domain-containing protein)
- gen-1 (GEN1 Holliday junction resolvase homolog)
- fcd-2 (FANCD2)
- sws-1 (SWIM-type domain-containing protein)
- ints-6 (VWFA domain-containing protein)

Phenotype: DNA damage response variant
Variations in the activity of a cell or an organism (in terms of movement, secretion, enzyme production, gene expression, etc.) as a result of a stimulus indicating damage to its DNA from environmental insults or errors during metabolism, compared to control.
Identifier: WBPhenotype:0000739
Parent terms: is a cell stress response variant
Child terms with annotated genes: DNA damage induced focus formation variant (12); resistant to mutagens (2); high susceptibility to induced DNA damage (3)
